Organism: Homo sapiens
Source: Enrichr library OMIM Disease
Set type: genes associated with a disease
Resource: http://www.omim.org/downloads

Genes (19):
ALG1 ALG12 ALG2 ALG3 ALG6 ALG8 ALG9 B4GALT1 COG1 COG7 COG8 DOLK DPAGT1 DPM1 MPDU1 RFT1 RTF1 SLC35A1 SLC35C1

Gene set: disorder of glycosylation
